# polyprenal reductase activity

Organism: Bos taurus
Source: Gene Ontology annotations
Aspect: molecular function
Evidence codes: IBA biological aspect of ancestor; IEA electronic annotation

Catalysis of the reaction: ditrans,polycis-polyprenal+ H+ + NADPH = ditrans,polycis-dolichal+ NADP.

Genes annotated directly (1):
- SRD5A3 (steroid 5 alpha-reductase 3): enables, IEA; IBA

Identifier: GO:0160198
Parent terms: is a oxidoreductase activity, acting on the CH-CH group of donors, NAD or NADP as acceptor
